Organism: Gallus gallus
Source: Gene Ontology annotations
Aspect: cellular component
Evidence codes: IBA biological aspect of ancestor; IEA electronic annotation

Genes annotated directly (1):
- UBE2J1 (ubiquitin conjugating enzyme E2 J1): part of, IBA; IEA

Genes annotated directly: part of, IEA (5):
ERLEC1, FAM8A1, HERPUD1, LOC107050103, SEL1L

GO term: Hrd1p ubiquitin ligase complex
A multiprotein complex that recognizes and ubiquitinates proteins with misfolded luminal and membrane domains during ER-associated protein degradation (ERAD). In S. cerevisiae, this complex contains the ubiquitin ligase Hrd1p. In mammals, this complex contains the ubiquitin ligase HRD1 (Synoviolin) or AMFR (gp78).
Identifier: GO:0000836
Parent terms: is a ER ubiquitin ligase complex
Child terms with annotated genes: Hrd1p ubiquitin ligase ERAD-L complex (2)
